Phenotype: abnormal Wnt signaling pathway, planar cell polarity pathway
Species: Xenopus laevis
Database: Xenbase phenotype annotations
Description: Abnormal Wnt signaling pathway, planar cell polarity pathway.
Identifier: XPO:0131726

Genes whose perturbation gives this phenotype (1):
- lrrk2.L (leucine-rich repeat kinase 2 L homeolog): mRNA injection PMID:28697798
